Organism: Homo sapiens
Source: Enrichr library Rummagene transcription factors
Set type: gene sets mined from supplementary tables of open-access papers
Resource: https://rummagene.com/

Genes (45):
ACTC1, ALKAL1, APOBEC3B, APOBEC3D, APOBEC3F, APOBEC3G, APOBEC3H, CD38, CELF3, CHAF1B, COL5A1, EHD2, ELAPOR1, ENY2, FAM151A, FBXO21, FBXO28, FFAR3, GANC, GCM1, GPR42, HR, IDH3G, LPCAT3, LRRC3B,
MACROD2, MCM7, METTL18, MTF2, NFIC, NKD2, PDZRN3, PFKFB4, PGAM2, PRPS1, PSTPIP1, RAB22A, RNF121, SCNN1G, SNF8, SNRPN, SNURF, STARD13, TACR1, ZNF282

Gene set: PMC3470785-NIHMS377161-supplement-3.pdf-634-GATA4 GATA4
Study: PMC3470785
